Disease: Seckel syndrome 8
Species: Caenorhabditis elegans
Database: Alliance of Genome Resources disease annotations
Description: A Seckel syndrome that has material basis in homozygous mutation in the DNA2 gene on chromosome 10q21.
Identifier: DOID:0070009
Synonyms: SCKL8; Seckel syndrome type 8
Parent terms: is a Seckel syndrome
Evidence codes: IEA electronic annotation

Associated genes (1):
- dna-2 (DNA replication ATP-dependent helicase/nuclease DNA2): implicated via orthology, IEA based on DNA2 (Hsa), DNA2 (Sce)
